Gene set: Increased Spleen Germinal Center Number MP:0008481
Species: Mus musculus
Database: Enrichr library MGI Mammalian Phenotype Level 4 2024
Set type: genes associated with a phenotype
Resource: http://www.informatics.jax.org/

Genes (22):
- Tnfsf13 (tumor necrosis factor (ligand) superfamily, member 13)
- Ighm (immunoglobulin heavy constant mu)
- Prkcd (protein kinase C, delta)
- Esr1 (estrogen receptor 1 (alpha))
- Fcamr (Fc receptor, IgA, IgM, high affinity)
- Pld4 (phospholipase D family member 4)
- Bhlhe40 (basic helix-loop-helix family, member e40)
- S1pr2 (sphingosine-1-phosphate receptor 2)
- C5ar1 (complement component 5a receptor 1)
- MIR146A
- Lat (linker for activation of T cells)
- Tyrobp (TYRO protein tyrosine kinase binding protein)
- Gabpb2 (GA repeat binding protein, beta 2)
- Ptpn22 (protein tyrosine phosphatase, non-receptor type 22 (lymphoid))
- Mad2l1 (MAD2 mitotic arrest deficient-like 1)
- Polb (polymerase (DNA directed), beta)
- Tlr7 (toll-like receptor 7)
- C4a (complement C4A)
- Tcirg1 (T cell, immune regulator 1, ATPase, H+ transporting, lysosomal V0 protein A3)
- Rgs13 (regulator of G-protein signaling 13)
- Ikzf3 (IKAROS family zinc finger 3)
- Becn1 (beclin 1, autophagy related)
